GO term: iron chaperone activity
Species: Xenopus tropicalis
Database: Gene Ontology annotations
Description: Directly binding to and delivering iron ions to a target protein.
Identifier: GO:0034986
Synonyms: iron carrier activity
Parent terms: is a metallochaperone activity
Aspect: molecular function
Evidence codes: IBA biological aspect of ancestor

Genes annotated directly (1):
- fxn (frataxin): enables, IBA
